DCLK1 (doublecortin like kinase 1)
Homo sapiens, KEA3, mentha library

Content: binding partners from mentha

Interacting proteins (80):
CBY1, SRGAP2, FAM110A, MYC, CDCA8, PLEKHA5, KCTD3, DCTN1, AFDN, ANKRD34A, SPICE1, DENND4A, PPM1H, TESK2, EDC3, CDC25C, CAMSAP2, NUFIP1, LCA5, SLC4A1AP, PLEKHA7, TIAM1, SH3PXD2A, LARP1, EFHC2,
LRFN1, CDK16, LIMA1, SRSF12, TBC1D25, MELK, CFTR, GAB2, DEPDC1B, HDAC4, NADK, DGUOK, ZNF638, SH3RF3, RASAL2, DENND1A, HDAC7, AGAP1, RTKN, DENND4C, SIPA1L1, MAP3K21, MAST3, CGN, CDC23,
FAM53C, SYDE1, NF1, NAV1, DNAAF2, CEP128, GIGYF2, FAM110B, EIF4E2, MAPKAP1, KIF1C, HAX1, DCX, STARD13, LPIN3, PTPN14, RAB3IP, KIF13B, KSR1, PHLDB2, GIGYF1, CDC25B, SH3BP4, MAGI1, RPTOR,
CEP170, ZBTB21, INPP5E, APP, USP21
